HPO Gene-Disease Associations
Organism: Homo sapiens
Source: Harmonizome
Phenotype-causing gene mutations of human phenotypes from disease knowledgebases

## follicular thyroid carcinoma
A thyroid carcinoma that has_material_basis_in follicular cells. (Human Disease Ontology, DOID_3962)
Genes: MINPP1, NRAS, PTEN

## proximal/middle symphalangism of 5th finger
Fusion of the proximal and middle phalanges of the 5th finger. (Human Phenotype Ontology, HP_0009177)
Genes: NOG

## chronic colitis
A chronic inflammatory disease of the large intestine (colon, cecum and rectum). (Human Phenotype Ontology, HP_0100281)
Genes: IGHM, PLCG2

## right-to-left shunt
Pattern of blood flow in the heart that deviates from the normal circuit of the circulatory system from the right side of the heart to the left. (Human Phenotype Ontology, HP_0001694)
Genes: ACVRL1, ENG, FOXF1

## parietal foramina
NT MGI. (Human Disease Ontology, DOID_0060285)
Genes: ALX4, CREBBP, FGFR2, MSX2, RPS19, TWIST1

## asymmetric, linear skin defects
Genes: HCCS

## ventricular preexcitation with multiple accessory pathways
A form of ventricular preexcitation due to the presence of multiple accessory pathways for cardiac conduction. (Human Phenotype Ontology, HP_0006684)
Genes: PRKAG2

## clubbing of fingers
Terminal broadening of the fingers (distal phalanges of the fingers). (Human Phenotype Ontology, HP_0100759)
Genes: LRBA, PSMB8, PTH1R, SFTPA2, STK11

## t-cell acute lymphoblastic leukemias
Genes: BRCA2, TLX1

## large forehead
Genes: CAMTA1, FLNA, FMR1, STRADA, SUMF1

## stress/infection-induced lactic acidosis
A form of lactic acidemia that occurs in relation to stress or infection. (Human Phenotype Ontology, HP_0004897)
Genes: SDHA, SDHAF1

## monodactyly (hands)
Genes: CHD7, SEMA3E

## aged leonine appearance
Genes: TWIST2

## increased density of long bone diaphyses
Genes: FLNA

## multifocal cerebral white matter abnormalities
Genes: D2HGDH

## recurrent aspiration pneumonia
Increased susceptibility to aspiration pneumonia, defined as pneumonia due to breathing in foreign material, as manifested by a medical history of repeated episodes of aspiration pneumonia. (Human Phenotype Ontology, HP_0002100)
Genes: GBA1, KMT2D, NFIX

## aneurysm of an abdominal artery
Abnormal outpouching or sac-like dilatation in an artery that originates from he abdominal aorta. (Human Phenotype Ontology, HP_0002636)
Genes: ENG

## hypoplasia of first ribs
Genes: LMX1B, SETBP1, SF3B4

## recurrent pharyngitis
An increased susceptibility to pharyngitis as manifested by a history of recurrent pharyngitis. (Human Phenotype Ontology, HP_0100776)
Genes: PTPN22, SH2D1A, TNFRSF1A

## normochromic anemia
Genes: ALDOA, BPGM, HK1, LCAT, RPL15, TPI1

## adult onset sensorineural hearing impairment
The presence of sensorineural deafness with late onset. (Human Phenotype Ontology, HP_0008615)
Genes: GJB6

## midclavicular aplasia
Developmental defect resulting in congenital absence of the middle portion of the clavicle. (Human Phenotype Ontology, HP_0006638)
Genes: PORCN

## frontal open bite
Genes: ADAMTS2

## recurrent streptococcus pneumoniae infections
Increased susceptibility to streptococcus pneumoniae infections as manifested by a history of recurrent infections by streptococcus pneumoniae. (Human Phenotype Ontology, HP_0005366)
Genes: CFI, IKBKG, IRAK4

## anterior open-bite malocclusion
A type of malocclusion in which there is a gap between the anterior teeth (incisors). (Human Phenotype Ontology, HP_0009102)
Genes: ENAM, GNAI3, UBB

## megaloblastic bone marrow
Abnormal increased number of megaloblasts in the bone marrow. (Human Phenotype Ontology, HP_0001980)
Genes: TCN2

## medial arterial calcification
Calcification, that is, pathological deposition of calcium salts in the tunica media of arteries. (Human Phenotype Ontology, HP_0012456)
Genes: ABCC6

## telangiectases in sun-exposed and nonexposed skin
Genes: FERMT1

## small anterior fontanelle
Abnormally decreased size of the anterior fontanelle with respect to age-dependent norms. (Human Phenotype Ontology, HP_0000237)
Genes: ATR, MYCN, ORC1, RNU4ATAC

## glenoid fossa hypoplasia
Underdevelopment of the glenoid fossa, which is the cavity in the lateral part of the scapula which articulates with the head of the humerus. (Human Phenotype Ontology, HP_0006633)
Genes: LMX1B, SCARF2

